Down-Sloping Shoulders
Homo sapiens, Harmonizome dataset DisGeNET Gene-Phenotype Associations

Low set, steeply sloping shoulders. (Human Phenotype Ontology, HP_0200021)

Link: https://www.disgenet.org/browser/0/1/0/C1856872
Set type: phenotype
Association: gene-phenotype associations curated from genetic association studies
Measurement: genetic association by data aggregation from genome-wide association and other genetic association studies

Genes (31):
ATP7A BAZ1B BCOR CHD7 CLIP2 CUL4B EFNB1 ELN EYA1 GTF2I GTF2IRD1 IRX5 LIMK1 LMNA MLXIPL NAA10 PAX1 PIEZO2 PTCH1 PTCH2 PTPN11 RFC2 RUNX2 SEMA3E SPRTN
SUFU TBL2 TBX2 TBX5 TRPV4 TTN
